Organism: Homo sapiens
Source: miEAA, miRTarBase mature

microRNAs (11):
- hsa-miR-154-3p
- hsa-miR-210-3p
- hsa-miR-3074-3p
- hsa-miR-3929
- hsa-miR-4478
- hsa-miR-4705
- hsa-miR-485-5p
- hsa-miR-487a-3p
- hsa-miR-652-3p
- hsa-miR-6884-5p
- hsa-miR-9-5p

microRNA set: ATP11C
